Intravenous Drug Abuse
Homo sapiens, DisGeNET, all sources

UMLS: C0086181
Class: Mental or Behavioral Dysfunction

Score below 0.1, mostly text-mined (6):
- APOE (apolipoprotein E)
- BCL2 (BCL2 apoptosis regulator)
- CNR1 (cannabinoid receptor 1)
- SERPINA1 (serpin family A member 1)
- PRKCD (protein kinase C delta)
- CLEC10A (C-type lectin domain containing 10A)
